regulation of Rab protein signal transduction
Canis lupus familiaris, Gene Ontology annotations

Any process that modulates the frequency, rate or extent of Rab protein signal transduction.

Identifier: GO:0032483
Parent terms: is a regulation of small GTPase mediated signal transduction
Regulates: regulates Rab protein signal transduction
Aspect: biological process
Evidence codes: IBA biological aspect of ancestor; IEA electronic annotation

Genes annotated directly (2):
- DENND3 (DENN domain containing 3): involved in, IEA
- SGSM3 (small G protein signaling modulator 3): involved in, IEA

Genes annotated directly: involved in, IBA; IEA (4):
- DENND4A (DENN domain containing 4A)
- DENND4B (DENN domain containing 4B)
- DENND4C (DENN domain containing 4C)
- MADD (MAP kinase activating death domain)
